Organism: Homo sapiens
Source: Enrichr library BioPlex 2017
Set type: proteins that physically interact with the named protein or belong to its complex
Resource: http://bioplex.hms.harvard.edu/

Genes (11):
STX18, SEC22B, STX6, USE1, STX12, SCFD2, RINT1, NAPG, VAMP4, VTI1B, TEX28

Gene list: NBAS
